Relations of Homo sapiens COX10 in curated interaction databases, through Pathway Commons

COX10 interacts with COA8 (BioGRID) [PMID 33961781]; DGKZ (BioGRID) [PMID 33961781]; FAM136A (IntAct/BioGRID) [PMID 28514442, 33961781]; MAGT1 (IntAct/BioGRID) [PMID 30021884]; NEK4 (IntAct/BioGRID) [PMID 25798074]; SCRN1 (BioGRID) [PMID 33961781]; SUOX (BioGRID) [PMID 33961781].